Organism: Mus musculus
Source: Gene Ontology annotations
Aspect: cellular component
Evidence codes: EXP inferred from experiment; IBA biological aspect of ancestor; IDA direct assay; IEA electronic annotation; ISO sequence orthology; ISS sequence or structural similarity

Genes annotated directly (15):
- Slc45a2 (solute carrier family 45, member 2): is active in, IBA | located in, EXP PMID:32966160; ISS; IEA; ISO
- Dtnbp1 (dystrobrevin binding protein 1): located in, IEA
- Dct (dopachrome tautomerase): located in, ISS; IEA
- Tyrp1 (tyrosinase-related protein 1): located in, IDA PMID:17182842; EXP PMID:18650808; EXP PMID:26620560; IEA
- Tpcn2 (two pore segment channel 2): located in, IDA PMID:27231233; IEA; ISO
- Sytl2 (synaptotagmin-like 2): located in, EXP PMID:15543135; IEA
- Pmel (premelanosome protein): located in, IEA; ISO
- Gpr143 (G protein-coupled receptor 143): is active in, IBA | located in, ISS; IEA; ISO
- Gpnmb (glycoprotein (transmembrane) nmb): located in, IEA; ISO
- Mreg (melanoregulin): located in, EXP PMID:22275436; IDA PMID:22940130; IEA
- Atp7a (ATPase, copper transporting, alpha polypeptide): located in, IDA PMID:18650808; IEA
- Bace2 (beta-site APP-cleaving enzyme 2): located in, ISO
- Th (tyrosine hydroxylase): located in, IEA; ISO
- Oca2 (oculocutaneous albinism II): is active in, IBA | located in, IEA; ISO
- Tyr (tyrosinase): located in, ISS; IEA

Genes annotated directly: located in, ISS; IEA; ISO (8):
Abcb6 Canx Ctns Mfsd12 Rab32 Rab38 Rab7 Slc1a4

GO term: melanosome membrane
The lipid bilayer surrounding a melanosome.
Identifier: GO:0033162
Parent terms: is a pigment granule membrane; part of melanosome; part of chitosome
